CHUK.IKKA (component of inhibitor of nuclear factor kappa B kinase complex)
Homo sapiens, PTMsigDB

Category: kinase substrate sites from in vitro kinase-to-phosphosite screens

Substrates and sites (62):
- ATP5F1A (ATP synthase F1 subunit alpha): S53; S76
- ATXN2L (ataxin 2 like): S272
- BCLAF1 (BCL2 associated transcription factor 1): S196
- BOD1L1 (biorientation of chromosomes in cell division 1 like 1): S482
- CALU (calumenin): S125; S277
- CAPRIN1 (cell cycle associated protein 1): S307
- CAT (catalase): S517; T511
- CDV3 (CDV3 homolog): S8
- CHUK (component of inhibitor of nuclear factor kappa B kinase complex): S123; S126; S402; S404; S414; T23
- CIAPIN1 (cytokine induced apoptosis inhibitor 1): S292
- CNBP (CCHC-type zinc finger nucleic acid binding protein): S114
- CNOT12 (CCR4-NOT transcription complex subunit 12): S920
- CTNND1 (catenin delta 1): S230
- CTTN (cortactin): S447; S117
- EEF1D (eukaryotic translation elongation factor 1 delta): S86
- EIF2A (eukaryotic translation initiation factor 2A): S501
- EIF4H (eukaryotic translation initiation factor 4H): S14; S94
- EIF5B (eukaryotic translation initiation factor 5B): S66
- FHL2 (four and a half LIM domains 2): S238
- FIP1L1 (factor interacting with PAPOLA and CPSF1): S422; S426
- FUBP1 (far upstream element binding protein 1): S52; S55
- GSPT1 (G1 to S phase transition 1): S62
- HBS1L (HBS1 like translational GTPase): S67
- HDGF (heparin binding growth factor): S239
- HNRNPK (heterogeneous nuclear ribonucleoprotein K): S396
- HSPA8 (heat shock protein family A (Hsp70) member 8): S544
- KRT18 (keratin 18): S93
- LMO7 (LIM domain 7): S370; S372
- LRPAP1 (LDL receptor related protein associated protein 1): S137
- MAPK1IP1L (mitogen-activated protein kinase 1 interacting protein 1 like): S6
- NELFE (negative elongation factor complex member E): S113
- NHSL3 (NHS like 3): S93
- NOLC1 (nucleolar and coiled-body phosphoprotein 1): S694; S699
- NSFL1C (NSFL1 cofactor): S176; T73
- PACSIN3 (protein kinase C and casein kinase substrate in neurons 3): S327
- PCNA (proliferating cell nuclear antigen): S152
- PDCD4 (programmed cell death 4): S49
- PEBP1 (phosphatidylethanolamine binding protein 1): S54
- PPFIA1 (PPFI scaffold protein A1): S666
- PPP1R12A (protein phosphatase 1 regulatory subunit 12A): S853
- PRRC2C (proline rich coiled-coil 2C): S799; S1248
- RANBP1 (RAN binding protein 1): S32
- RBMX (RNA binding motif protein X-linked): S267
- RCN1 (reticulocalbin 1): S55
- RPL10A (ribosomal protein L10a): S2; S3
- RPL26 (ribosomal protein L26): S9
- RPL31 (ribosomal protein L31): T119
- RPLP2 (ribosomal protein lateral stalk subunit P2): S64; S74
- RPS28 (ribosomal protein S28): S41
- RPS3 (ribosomal protein S3): S35
- RPSA (ribosomal protein SA): S2
- SF3B1 (splicing factor 3b subunit 1): S322
- SHTN1 (shootin 1): S467
- SRRM2 (serine/arginine repetitive matrix 2): S1254; S1257
- SRSF1 (serine and arginine rich splicing factor 1): S182
- STIP1 (stress induced phosphoprotein 1): S42
- TIMM8A (translocase of inner mitochondrial membrane 8A): S57
- TMPO (thymopoietin): S167
- TMSB10 (thymosin beta 10): S12
- TRAFD1 (TRAF-type zinc finger domain containing 1): S320; S409
- UFD1 (ubiquitin recognition factor in ER associated degradation 1): S294
- UPF3B (UPF3B regulator of nonsense mediated mRNA decay): S166
